Kinase: RPS6KB1 (ribosomal protein S6 kinase B1)
Species: Homo sapiens
Database: KEA3, mentha library
Content: binding partners from mentha

Interacting proteins (65):
ACTA1, AKT1, APP, BTK, CDC42, CLEC3B, COASY, CSNK2A1, CSNK2B, DEPTOR, DPPA4, EEF2K, EIF3B, EIF3C, EIF3F, EIF3H, EIF4E, ELAVL1, EP300, GLI1, HSP90AA1, HSP90AB1, HTT, IER5, IRS1,
KAT2B, KIR3DL1, LYN, MAPK8, MAPKAP1, MAPT, MDM2, MTOR, MXD1, NCBP1, NEDD4, NFATC1, NR1I2, PAK1, PDK1, PDPK1, PIP4K2A, PLD2, POLDIP3, PPP2R2A, PPP2R2B, PPP5C, PRKCZ, RBX1, RHEB,
RICTOR, RPS6, RPS6KB1, RPTOR, SQSTM1, SRC, STAT1, STK11, SYK, TERT, TRAF4, TRIB2, UBL4A, URI1, XPO1
